Organism: Homo sapiens
Source: Harmonizome dataset HuGE Navigator Gene-Phenotype Associations
Set type: phenotype
Association: gene-phenotype associations by automated GWAS curation
Measurement: genetic association by text-mining

Genes (47):
- ABCB1 (ATP binding cassette subfamily B member 1)
- ACOX1 (acyl-CoA oxidase 1)
- APOE (apolipoprotein E)
- ATP7B (ATPase copper transporting beta)
- BDNF (brain derived neurotrophic factor)
- CNR1 (cannabinoid receptor 1)
- COMT (catechol-O-methyltransferase)
- CYP1A2 (cytochrome P450 family 1 subfamily A member 2)
- DBH (dopamine beta-hydroxylase)
- DRD1 (dopamine receptor D1)
- DRD2 (dopamine receptor D2)
- DRD3 (dopamine receptor D3)
- DRD5 (dopamine receptor D5)
- FBF1 (Fas binding factor 1)
- FMR1 (fragile X messenger ribonucleoprotein 1)
- GABRB2 (gamma-aminobutyric acid type A receptor subunit beta2)
- GABRG3 (gamma-aminobutyric acid type A receptor subunit gamma3)
- GAMT (guanidinoacetate N-methyltransferase)
- GRN (granulin precursor)
- GSK3B (glycogen synthase kinase 3 beta)
- GSTP1 (glutathione S-transferase pi 1)
- HSPG2 (heparan sulfate proteoglycan 2)
- HTR2A (5-hydroxytryptamine receptor 2A)
- HTR2C (5-hydroxytryptamine receptor 2C)
- KLC1 (kinesin light chain 1)
- LRRK2 (leucine rich repeat kinase 2)
- MAPT (microtubule associated protein tau)
- MECP2 (methyl-CpG binding protein 2)
- MRPL38 (mitochondrial ribosomal protein L38)
- NQO1 (NAD(P)H quinone dehydrogenase 1)
- PPP1R1B (protein phosphatase 1 regulatory inhibitor subunit 1B)
- PRKN (parkin RBR E3 ubiquitin protein ligase)
- RGS2 (regulator of G protein signaling 2)
- SLC18A2 (solute carrier family 18 member A2)
- SLC6A11 (solute carrier family 6 member 11)
- SLC6A4 (solute carrier family 6 member 4)
- SNCA (synuclein alpha)
- SOD2 (superoxide dismutase 2)
- STON2 (stonin 2)
- THAP1 (THAP domain containing 1)
- TNF (tumor necrosis factor)
- TOR1A (torsin family 1 member A)
- TRIM47 (tripartite motif containing 47)
- TRIM65 (tripartite motif containing 65)
- UCHL1 (ubiquitin C-terminal hydrolase L1)
- WBP2 (WW domain binding protein 2)
- ZNF202 (zinc finger protein 202)

Gene set: Movement Disorders
